phosphorelay signal transduction system
Pseudomonas aeruginosa PAO1, Gene Ontology annotations

A conserved series of molecular signals found in prokaryotes and eukaryotes; involves autophosphorylation of a histidine kinase and the transfer of the phosphate group to an aspartate that then acts as a phospho-donor to response regulator proteins.

Identifier: GO:0000160
Synonyms: histidyl-aspartyl phosphorelay
Parent terms: is a intracellular signal transduction
Child terms with annotated genes: osmosensory signaling via phosphorelay pathway (2)
Aspect: biological process
Evidence codes: IBA biological aspect of ancestor; IDA direct assay; IEA electronic annotation; ISS sequence or structural similarity

Genes annotated directly (9):
- algZ (alginate biosynthesis protein AlgZ/FimS): involved in, IDA PMID:8790418; IEA
- cbrA (two-component sensor CbrA): involved in, IDA PMID:11401699
- fleS (two-component sensor): involved in, IDA PMID:7591148
- PA3271 (two-component sensor): involved in, IEA; IBA; ISS PMID:22168309
- PA4036 (two-component sensor): involved in, IBA
- pfeR (two-component response regulator PfeR): involved in, IDA PMID:8808923; IEA
- pfeS (two-component sensor histidine kinase PfeS): involved in, IDA PMID:8808923; IEA; IBA
- pmrA (two-component regulator system response regulator PmrA): involved in, IDA PMID:14507375; IEA
- pmrB (two-component regulator system signal sensor kinase PmrB): involved in, IDA PMID:14507375; IEA; IBA

Genes annotated directly: involved in, IEA; IBA (35):
aruS, cheY, chpA, copS, ercS, ercS', fimL, gacS, PA0178, PA0179, PA0757, PA0930, PA1438, PA1458, PA1611, PA1785, PA2480, PA2524, PA2583, PA2656, PA2881, PA3044, PA3206, PA3345, PA3462,
PA4380, PA4886, PA5364, phoQ, pilG, pilH, retS, rocS1, roxS, wspE

Genes annotated directly: involved in, IEA (95):
- algB (two-component response regulator AlgB)
- algR (alginate biosynthesis regulatory protein AlgR)
- amgR (osmolarity response regulator)
- amgS (protein AmgS)
- bfiR (protein BfiR)
- bfiS (protein BfiS)
- bfmR (protein BfmR)
- bfmS (protein BfmS)
- cbrB (two-component response regulator CbrB)
- cheB3
- chpB (methylesterase)
- copR (two-component response regulator CopR)
- creB (DNA-binding response regulator CreB)
- creC (sensory histidine kinase CreC)
- eraR (response regulator EraR)
- eraS (sensor kinase EraS)
- erdR (response regulator ErdR)
- fimX (protein FimX)
- fleR (two-component response regulator)
- gacA (response regulator GacA)
- gltR (two-component response regulator GltR)
- irlR (two-component response regulator)
- kdpD (two-component sensor KdpD)
- kdpE (two-component response regulator KdpE)
- ladS (lost adherence sensor LadS)
- mifR (DNA-binding response regulator MifR)
- mifS (sensor histidine kinase MifS)
- narL (transcriptional regulator NarL)
- narX (two-component sensor NarX)
- ntrB (two-component sensor NtrB)
- ntrC (two-component response regulator NtrC)
- PA0033 (hypothetical protein)
- PA0034 (two-component response regulator)
- PA0173 (chemotaxis response regulator protein-glutamate methylesterase)
- PA0267 (hypothetical protein)
- PA0600 (two-component sensor)
- PA0601 (two-component response regulator)
- PA0756 (two-component response regulator)
- PA0929 (two-component response regulator)
- PA0991
- PA1157 (two-component response regulator)
- PA1158 (two-component sensor)
- PA1243 (sensor/response regulator hybrid protein)
- PA1335 (two-component response regulator)
- PA1336 (two-component sensor)
- PA1396 (two-component sensor)
- PA1397 (two-component response regulator)
- PA1437 (two-component response regulator)
- PA1459 (chemotaxis-specific methylesterase)
- PA1978 (glycerol metabolism activator)
- PA2137 (hypothetical protein)
- PA2177 (sensor/response regulator hybrid protein)
- PA2376 (transcriptional regulator)
- PA2479 (two-component response regulator)
- PA2523 (two-component response regulator)
- PA2571 (two-component sensor)
- PA2572 (two-component response regulator)
- PA2657 (two-component response regulator)
- PA2798 (two-component response regulator)
- PA2824 (sensor/response regulator hybrid protein)
- PA2882 (two-component sensor)
- PA2899 (transcriptional regulator)
- PA3045 (two-component response regulator)
- PA3077 (two-component response regulator)
- PA3078 (two-component sensor)
- PA3191 (two-component sensor)
- PA3204 (two-component response regulator)
- PA3346 (two-component response regulator)
- PA3349 (chemotaxis protein)
- PA3714 (two-component response regulator)
- PA4032 (two-component response regulator)
- PA4080 (response regulator)
- PA4112 (sensor/response regulator hybrid protein)
- PA4381 (two-component response regulator)
- PA4396 (two-component response regulator)
- PA4398 (two-component sensor)
- PA4781 (cyclic di-GMP phosphodiesterase)
- PA4843 (two-component response regulator)
- PA4983 (two-component response regulator)
- PA5165 (two-component sensor)
- PA5166 (two-component response regulator)
- PA5484 (two-component sensor)
- parR (two-component response regulator ParR)
- parS (two-component sensor ParS)
- phoB (two-component response regulator PhoB)
- phoP (two-component response regulator PhoP)
- phoR (two-component sensor PhoR)
- pilR (two-component response regulator PilR)
- pilS (two-component sensor PilS)
- pprA (two-component sensor PprA)
- pprB (two-component response regulator PprB)
- rocA1 (two-component response regulator RocA1)
- rocR (DNA-binding response regulator RocR)
- roxR (DNA-binding response regulator RoxR)
- wspR (two-component response regulator)

Further genes annotated to more specific terms (1):
- bphP (phytochrome BphP)
